# congenital myopathy 4A

Organism: Drosophila melanogaster
Source: Alliance of Genome Resources disease annotations
Evidence codes: IEA electronic annotation

A congenital myopathy that is characterized by skeletal muscle weakness, particularly in the muscles of the shoulders, upper arms, hips, and thighs.

Associated genes (2):
- Tm2 (Tropomyosin 2): implicated via orthology, IEA based on TPM2 (Hsa), TPM3 (Hsa)
- Tm1 (Tropomyosin 1): implicated via orthology, IEA based on TPM2 (Hsa)

Identifier: DOID:0080102
Synonyms: CFTD; CMYO4A; congenital fiber-type disproportion; congenital myopathy 4A, autosomal dominant; congenital myopathy with fiber-type disproportion; SEPN1-related disorders
Parent terms: is a autosomal dominant disease; is a physical disorder; is a congenital myopathy
